Organism: Homo sapiens
Source: DisGeNET, curated associations
Class: Disease or Syndrome

Associated genes (5):
- BCKDHA (branched chain keto acid dehydrogenase E1 subunit alpha): score 0.31; CTD; 0 papers
- BCAT2 (branched chain amino acid transaminase 2): score 0.30; CTD; 1 papers
- BCKDHB (branched chain keto acid dehydrogenase E1 subunit beta): score 0.30; CTD; 0 papers
- DBT (dihydrolipoamide branched chain transacylase E2): score 0.30; CTD; 0 papers
- PPM1K (protein phosphatase, Mg2+/Mn2+ dependent 1K): score 0.30; CTD; 0 papers

Disease: Classic Maple Syrup Urine Disease
UMLS: C0268568
